Organism: Homo sapiens
Source: Enrichr library Rare Diseases AutoRIF ARCHS4 Predictions
Set type: genes associated with a disease
Resource: https://amp.pharm.mssm.edu/geneshot/

Genes (200):
A2ML1, AARS1, ABHD17C, ABL1, ANKRD52, AP3D1, APH1A, ARHGEF2, ARHGEF5, ATF4, ATP8B1, ATP8B2, B3GNT3, BAG6, BLTP2, CA4, CAD, CANT1, CARM1, CCAR2, CD2AP, CDC34, CDC42BPB, CDH17, CEACAM1,
CHAC1, CHD4, CLCA4, CMTR1, CNFN, CNOT1, CNOT3, COPG1, CRCT1, CRNN, CRYBG2, CTDSP2, CTNNA1, DDB1, DDX54, DNM2, DSG2, ECM1, EEF2, EIF3A, EIF3B, EIF4A1, EIF4B, EIF4G1, EIF4H,
EPCAM, FAM120A, FAM168B, FAM3D, FLII, FUT3, GANAB, GARS1, GATAD2A, GCN1, GPA33, GPR15LG, GSPT1, GTF3C1, HDLBP, HIRA, HNRNPL, HNRNPU, HNRNPUL1, HSD11B2, HUWE1, IARS1, IGF2R, IGHV3-23, IL36RN,
ILF3, INCENP, IPO5, IPO7, ISY1-RAB43, KDM3B, KDM4A, KDM5C, KHSRP, KLF5, KLK12, KLK13, KPNB1, KRT13, KRT20, KRT4, KRT78, LARP1, LGALS4, LMNB1, LMNB2, LRRC59, LYPD2, LYPD8, MLEC,
MOGS, MS4A12, MTHFD2, MUC12, MUC21, MUC22, MUC7, MYBBP1A, MYH8, MYO1D, NACC1, NCAPD2, NCLN, NEMP1, NFE2L1, NONO, NOP9, NOTCH1, NSD1, NUP153, NUP205, NXPE4, PBX2, PHGDH, PIP5K1A,
POF1B, POLR2A, PPL, PRKDC, PRPF19, PRPF8, PRRC2A, PTBP1, PTK7, PTPN11, PYCR1, RAD23B, RARG, RCC2, RHCG, RNASE7, RNF169, RNF39, RPTN, SBF1, SDCBP2, SEC61A1, SENP3, SEPTIN9, SERPINH1,
SHMT2, SKIC2, SLC1A5, SLC26A3, SLC7A1, SLURP1, SMARCC1, SMARCD1, SMG5, SND1, SNX9, SP1, SPINDOC, SPINK5, SPINK7, SPRR1B, SPRR2A, SPRR2D, SPRR3, SREBF2, SSRP1, STRN, STRN4, SURF4, TAF15,
TCF20, TCF3, TGM3, TKT, TM9SF3, TMEM238L, TMEM250, TMEM54, TPM4, TRIM28, TRIP10, TRIP12, TRRAP, TWIST2, U2AF2, UBR4, UPF1, USP5, VCP, XPO6, XPOT, YARS1, YBX1, YKT6, ZDHHC5

Set: Rokitansky-Aschoff sinuses of the gallbladder
